# kidney hypertrophy

Organism: Homo sapiens
Source: Harmonizome dataset DISEASES Text-mining Gene-Disease Association Evidence Scores
Set type: disease
Association: gene-disease associations from automated text-mining of biomedical literature
Measurement: association by text-mining

Genes (65):
- POLR1A (RNA polymerase I subunit A)
- ODC1 (ornithine decarboxylase 1)
- COX6C (cytochrome c oxidase subunit 6C)
- ARAP1 (ArfGAP with RhoGAP domain, ankyrin repeat and PH domain 1)
- CCN2 (cellular communication network factor 2)
- ALB (albumin)
- FN1 (fibronectin 1)
- NPHS1 (NPHS1 adhesion molecule, nephrin)
- SCNN1A (sodium channel epithelial 1 subunit alpha)
- TLE4 (TLE family member 4, transcriptional corepressor)
- TGFB1 (transforming growth factor beta 1)
- PRPS2 (phosphoribosyl pyrophosphate synthetase 2)
- NPHS2 (NPHS2 stomatin family member, podocin)
- ATP5F1B (ATP synthase F1 subunit beta)
- PRPS1 (phosphoribosyl pyrophosphate synthetase 1)
- MAT2A (methionine adenosyltransferase 2A)
- CSN1S1 (casein alpha s1)
- OAT (ornithine aminotransferase)
- SMPD1 (sphingomyelin phosphodiesterase 1)
- HNRNPK (heterogeneous nuclear ribonucleoprotein K)
- MAT1A (methionine adenosyltransferase 1A)
- FMOD (fibromodulin)
- ARHGEF12 (Rho guanine nucleotide exchange factor 12)
- ACE (angiotensin I converting enzyme)
- ANXA7 (annexin A7)
- PREP (prolyl endopeptidase)
- ATP11A (ATPase phospholipid transporting 11A)
- INS (insulin)
- MPV17 (mitochondrial inner membrane protein MPV17)
- ATG7 (autophagy related 7)
- NDUFS3 (NADH:ubiquinone oxidoreductase core subunit S3)
- SMAD2 (SMAD family member 2)
- LUM (lumican)
- GUSB (glucuronidase beta)
- UGT1A3 (UDP glucuronosyltransferase family 1 member A3)
- PC (pyruvate carboxylase)
- DECR1 (2,4-dienoyl-CoA reductase 1)
- NOX1 (NADPH oxidase 1)
- UGT1A10 (UDP glucuronosyltransferase family 1 member A10)
- UGT1A8 (UDP glucuronosyltransferase family 1 member A8)
- NFATC1 (nuclear factor of activated T cells 1)
- UGT1A5 (UDP glucuronosyltransferase family 1 member A5)
- UGT1A4 (UDP glucuronosyltransferase family 1 member A4)
- USF1 (upstream transcription factor 1)
- SCD (stearoyl-CoA desaturase)
- UGT1A7 (UDP glucuronosyltransferase family 1 member A7)
- UGT1A9 (UDP glucuronosyltransferase family 1 member A9)
- DCXR (dicarbonyl and L-xylulose reductase)
- ATIC (5-aminoimidazole-4-carboxamide ribonucleotide formyltransferase/IMP cyclohydrolase)
- BGN (biglycan)
- REN (renin)
- AR (androgen receptor)
- BMP7 (bone morphogenetic protein 7)
- DDC (dopa decarboxylase)
- KL (klotho)
- NOX4 (NADPH oxidase 4)
- ACE2 (angiotensin converting enzyme 2)
- ETV6 (ETS variant transcription factor 6)
- NFAT5 (nuclear factor of activated T cells 5)
- DCN (decorin)
- PARP1 (poly(ADP-ribose) polymerase 1)
- SST (somatostatin)
- IGF1 (insulin like growth factor 1)
- MMP9 (matrix metallopeptidase 9)
- LCT (lactase)
